# Aspergillosis

Organism: Homo sapiens
Source: Harmonizome dataset DisGeNET Gene-Disease Associations
Set type: disease
Association: gene-disease associations curated from genetic association studies
Measurement: genetic association by data aggregation from genome-wide association and other genetic association studies

An opportunistic mycosis that involves a spectrum of diseases of humans and animals caused by members of the genus Aspergillus infecting lungs, brain, kidney,heart, bone, eyes, sinuses, skin and gastrointestinal tract. It is a serious illnesses in people with a weakened immune system. (Human Disease Ontology, DOID_13564)

Genes (63):
- AGA (aspartylglucosaminidase)
- ALOX15 (arachidonate 15-lipoxygenase)
- BACE1 (beta-secretase 1)
- BTK (Bruton tyrosine kinase)
- CARD9 (caspase recruitment domain family member 9)
- CAT (catalase)
- CCL28 (C-C motif chemokine ligand 28)
- CCL3 (C-C motif chemokine ligand 3)
- CCR2 (C-C motif chemokine receptor 2)
- CD209 (CD209 molecule)
- CFTR (CF transmembrane conductance regulator)
- CLEC1A (C-type lectin domain family 1 member A)
- CLEC7A (C-type lectin domain containing 7A)
- CRP (C-reactive protein)
- CSF2 (colony stimulating factor 2)
- CTSB (cathepsin B)
- CXCL8 (C-X-C motif chemokine ligand 8)
- CYBB (cytochrome b-245 beta chain)
- CYP2C19 (cytochrome P450 family 2 subfamily C member 19)
- DAPK1 (death associated protein kinase 1)
- FLNC (filamin C)
- FOXP3 (forkhead box P3)
- HLA-DQB1 (major histocompatibility complex, class II, DQ beta 1)
- HLA-DRB1 (major histocompatibility complex, class II, DR beta 1)
- ICAM3 (intercellular adhesion molecule 3)
- IDO1 (indoleamine 2,3-dioxygenase 1)
- IDO2 (indoleamine 2,3-dioxygenase 2)
- IFNG (interferon gamma)
- IL10 (interleukin 10)
- IL15 (interleukin 15)
- IL17A (interleukin 17A)
- IL4 (interleukin 4)
- IL5 (interleukin 5)
- IL6 (interleukin 6)
- MBD2 (methyl-CpG binding domain protein 2)
- MBL2 (mannose binding lectin 2)
- MMP14 (matrix metallopeptidase 14)
- MMP9 (matrix metallopeptidase 9)
- MPO (myeloperoxidase)
- NLRP3 (NLR family pyrin domain containing 3)
- NOD1 (nucleotide binding oligomerization domain containing 1)
- NOD2 (nucleotide binding oligomerization domain containing 2)
- PLG (plasminogen)
- POSTN (periostin)
- PPBP (pro-platelet basic protein)
- PTX3 (pentraxin 3)
- QPCT (glutaminyl-peptide cyclotransferase)
- RBM45 (RNA binding motif protein 45)
- S100B (S100 calcium binding protein B)
- SFTPA1 (surfactant protein A1)
- SFTPA2 (surfactant protein A2)
- SLC9A6 (solute carrier family 9 member A6)
- SOD2 (superoxide dismutase 2)
- STAT3 (signal transducer and activator of transcription 3)
- TGFB1 (transforming growth factor beta 1)
- TICAM1 (TIR domain containing adaptor molecule 1)
- TLR1 (toll like receptor 1)
- TLR3 (toll like receptor 3)
- TLR4 (toll like receptor 4)
- TLR6 (toll like receptor 6)
- TLR9 (toll like receptor 9)
- TNF (tumor necrosis factor)
- TRIM69 (tripartite motif containing 69)

Link: https://www.disgenet.org/browser/0/1/0/C0004030
